GOBP_REGULATION_OF_CALCIUM_ION_TRANSMEMBRANE_TRANSPORT
Mus musculus, MSigDB 2026.2.Mm, GO biological process

regulation of calcium ion transmembrane transport

Exact source: GO:1903169

Members (171):
Ednra Sri Erln Map3k7 Fbxo11 Adcyap1r1 Fkbp1b Ffar1 Ryr2 Atp1b1 Gimap5 Diaph1 Grin1 Pde4b Asph G6pdx Clec4b1 Ubqln1 Drd1 P2rx1 Cacna1d Ntsr1 Bin1 Cxcl10 Sumo1
Akt1 Gimap3 Bmp4 Cacnb2 Cd4 Ucp2 Slc25a23 Cacng6 Rem1 Abl1 Prnp Gjc2 Chrna4 Rgs9 P2rx4 P2rx5 Tmbim6 Cabp1 Grm6 Il13 Agtr1a Afg3l2 Ngf Dhrs7c Ppp3r2
Calca Vdac1 Adrb1 Kcnn4 Dmd Casq2 Coro1a Akap6 Hrc Ptpn6 Tmem38a Ptger3 Lyn Tmem38b Tmc1 Kcnk16 Mettl21c Atg5 Ptpn22 Chd7 Nppa Mrln Tmc2 Cx3cl1 Ppp3ca
Bax Adrb2 Tgfb2 Snca F2rl3 F2r Cav1 Ppp3r1 Cacna2d1 Tlr9 Oprl1 Jsrp1 Sln Ubash3b F2 Jph3 Cacna1f P2ry6 Pdpk1 Bdkrb1 Ppp3cc Pln Lhcgr Spg7 Xcl1
Atp1a2 Ahr Cxcr3 Cacnb3 Gstm7 Zfas1 Fmr1 P2rx7 Fcrl5 Nol3 Ywhae Rapgef3 Gper1 Dysf Cacnb1 Casq1 Cacna1c Aplnr Cacng1 Thy1 Ms4a2 Trpc3 Bak1 Calm3 Plcg1
Sestd1 Ank2 Calm1 Cbarp Tspan13 Cyba Cemip Bcl2 Calm2 Fyn Plp1 Pik3cg Slc8a1 Itgb3 Ptk2b Camk2d Akap5 G6pd2 Trpc1 Prkce Trdn Tgfb1 Psen2 Gsto1 Pde4d
Pml Prkd1 Pkd2 Lime1 Gpr35 Ptgdr2 Ms4a1 Selenon Epo Calml3 Oga Cd19 Npsr1 Capn3 Mcub Ubr3 Cxcl9 Gpr39 Fkbp1a Arln Ppp3cb
